microRNA set: thyroid hormone generation
Species: Homo sapiens
Database: miEAA, miRPathDB GO Biological process mature

microRNAs (1):
hsa-miR-146b-5p
